Organism: Homo sapiens
Source: ChEA3, literature ChIP-seq library
Content: genes bound by the factor in one published ChIP-seq study

Putative targets (881):
AARS1, AATF, ABCC4, ABCC5, ABCC8, ABCG4, ABHD4, ABI2, ABLIM1, ACADM, ACADSB, ACER3, ACLY, ACP6, ACSL4, ACTR6, ADAP2, ADARB1, ADNP, ADPGK, AFAP1L2, AGAP1, AHNAK, AK4P3, AKAP10,
AKAP12, AKAP3, AKAP7, ALDH1A2, ALDH1A3, ALDH3A2, ALDOC, ALKBH5, ALOX5, ALPL, AMHR2, ANGEL2, ANKDD1A, ANKRD13A, ANKRD34A, ANKRD49, ANTXR1, AP1S1, AP3B2, AP4E1, AP5M1, APIP, APLP1, APOA2, APP,
ARG2, ARHGAP42, ARHGEF16, ARHGEF2, ARL4A, ARL4D, ARMCX6, ARSD, ART5, ASGR1, ASTN2, ATG2A, ATP11C, ATP1A1, ATP1B2, ATP2A2, ATP5MC1, ATP5MC2, ATP5MK, ATP6V0A1, ATP6V0A2, ATP8B2, ATP8B4, ATPAF2, AXL,
B3GALNT1, B9D1, BBS2, BCAR3, BCL11A, BDNF, BECN1, BICD1, BIN1, BLMH, BLTP2, BMP1, BMP2K, BMP4, BMS1, BNIP2, BRSK2, BTAF1, BTBD10, BTBD7, BTG2, CA12, CA14, CACNB3, CALB2,
CAMK1D, CAMTA1, CAPN1, CARHSP1, CASP8, CAVIN3, CBX1, CCDC34, CCDC43, CCDC47, CCDC80, CCDC81, CCDC85A, CCKBR, CCL2, CD276, CD46, CD47, CDA, CDCA7, CDH8, CDK12, CDK5R1, CDKN2A, CDRT4,
CENPM, CEP164, CEP55, CEP85, CEP95, CFAP58, CGNL1, CHN1, CHN2, CHRNB1, CISD1, CKLF, CLDN6, CLEC16A, CLSTN1, CLTC, CMAS, CMTM7, CNGA4, CNOT4, CNPY3, CNPY4, CNTFR, CNTNAP1, CNTROB,
COA3, COCH, COIL, COL17A1, COL6A3, COL8A1, COL9A2, COMTD1, COPS3, COQ10A, COQ5, COX10, COX11, COX16, CPD, CPVL, CRLF3, CRY1, CRYZ, CSDE1, CTF2P, CUTC, CUX2, CUZD1, CWC25,
CYB5A, CYB5B, CYB5D2, CYB5R1, CYB5R2, CYFIP2, CYLD, CYP26A1, CYP27B1, CYP2C8, DAAM1, DACH1, DACT1, DARS2, DBT, DCAF5, DCAF7, DCAKD, DCLK1, DCTD, DCUN1D5, DDX19B, DDX42, DDX5, DDX52,
DEGS1, DENND2C, DENND4A, DFFA, DGAT2, DHCR7, DHRS11, DHRS13, DHTKD1, DHX33, DHX8, DIAPH3, DIXDC1, DKK1, DLGAP4, DNAAF19, DNAJC15, DNAJC17, DNAJC7, DRG2, DTX3, DUS2, DUSP14, DUSP5, DUSP6,
DUT, DVL2, DYNLL2, DZIP1, EFCAB14, EFEMP1, EFHD2, EFTUD2, EGFLAM, EIF1, EIF4G2, ELAC2, ELF3, ELP4, ENO1, ENPP2, ENSA, EPHA2, EPHB2, EPSTI1, ERCC1, ERGIC1, ERMAP, ESPN, ESRRA,
ESYT1, EXD2, EXOC5, EZH2, FAAH, FADD, FADS1, FADS2, FAM117A, FAM124A, FAM174B, FAM20A, FAM234B, FAM24B, FANCB, FAR1, FAR2, FBLN2, FBXL20, FBXO2, FBXO21, FBXO33, FBXO34, FBXO6, FBXW4,
FERMT2, FEZ2, FGD6, FGF11, FGF8, FHIP1B, FIBP, FILIP1L, FKBP4, FLII, FLOT2, FLVCR1, FLVCR2, FMN2, FN1, FNDC3A, FOLR1, FOXA1, FOXD2, FOXJ2, FOXN4, FRMD6, FUT8, FXR2, FYN,
FZD4, FZD8, GABPB1, GAL, GALNT18, GATC, GATD1, GATM, GCH1, GCLM, GCSH, GDF3, GDPD1, GDPD5, GFRA1, GGA2, GLB1, GLCE, GLIPR1L1, GLUL, GNRH2, GPRIN2, GPSM2, GPX2, GRAP,
GREM2, GRIA3, GSC, GTF2A2, GTPBP4, H3-3A, H3C10, H3C8, HAS2, HCN3, HDC, HEATR6, HECTD3, HELZ, HEPH, HES2, HEXIM1, HEXIM2, HGF, HHEX, HIPK1, HNMT, HNRNPAB, HNRNPUL1, HOXA10,
HOXA11, HOXB1, HOXC11, HPDL, HS3ST2, HSD17B1, HSD17B12, HSPA12A, HSPH1, IARS2, IDE, IER5, IFI35, IFI6, IFITM1, IFITM2, IFITM3, IFNLR1, IFT25, IGFBP3, IGFBP6, IGSF21, IKZF5, IL11RA, IL23A,
IL6ST, ILK, INF2, INTS2, INTS7, IQGAP1, IRF2BP2, IRX3, IRX5, ISCU, ISG20, IST1, ITGA11, ITGA5, ITGAE, ITGB1, ITLN2, ITM2C, JADE1, JMJD1C, JPH2, JPT2, KATNIP, KCNA5, KCNG3,
KCNK1, KCNN3, KDELR3, KDM6B, KEAP1, KIAA0319L, KIAA0753, KIF21A, KIFBP, KLF12, KLHDC4, KLHDC9, KLHL28, KLHL5, KMT2C, KRT10-AS1, KRT19, LAMA2, LAMP2, LAMTOR2, LARGE1, LASP1, LBH, LCE2A, LCE3E,
LEFTY1, LEFTY2, LEMD1, LGALS12, LGR5, LHX1, LHX4, LIG4, LIMS1, LIN28A, LLGL1, LOXL1, LRIG3, LYPD1, LYSMD4, MACF1, MACO1, MACROH2A1, MACROH2A2, MAGED1, MAGED2, MAGI3, MANBAL, MAP2, MAP2K1,
MAP2K4, MAP3K8, MAP3K9, MAP4K2, MAP4K5, MAPK1, MBNL2, MBOAT2, MCM4, MCM7, MDGA2, MDK, MED11, MEIS2, MEOX1, METTL2A, MFAP4, MGMT, MGST1, MICU1, MID1, MINDY2, MIPEP, MIXL1, MLLT6,
MLYCD, MORN4, MOV10, MOXD1, MPP2, MPZL1, MRPL17, MRPL24, MRPL27, MRPL49, MRPS15, MRPS23, MRPS31, MSI1, MSRB3, MTHFR, MTHFS, MVP, MYBBP1A, MYL4, MYLK3, MYO1D, NAA38, NADSYN1, NAGLU,
NBEA, NBL1, NCALD, NCAM1, NCKAP1, NCOR1, NDC1, NDST2, NEDD4, NEK2, NEK8, NELL2, NEO1, NET1, NETO1, NEURL4, NHLRC3, NHSL3, NIN, NINJ2, NIPA1, NIT1, NKIRAS2, NMRAL1, NMT1,
NOL11, NPC2, NPEPPS, NPL, NPM3, NPPB, NR1H3, NRP1, NRP2, NRXN1, NSRP1, NSUN4, NTAN1, NTM, NTN4, NTRK3, NUFIP2, NUMB, NUP37, NUP88, NXN, OAT, OCRL, ODAD2, ODAD4,
OLFML1, OPTN, OR52A1, ORMDL2, ORMDL3, OSBPL8, P4HA2, PABPC5, PAG1, PCCA, PCDH7, PCDH8, PCID2, PCNA, PCTP, PDE4B, PDHX, PDK2, PDLIM1, PDLIM5, PDZK1, PDZRN3, PDZRN4, PFKFB2, PGM1,
PGM5, PHF23, PICALM, PIGF, PIGL, PIGV, PIK3CD, PIK3R5, PIP4K2C, PITPNC1, PITX2, PKNOX1, PLAGL1, PLAU, PLAUR, PLCD3, PLCE1, PLCG2, PLEKHA7, PLEKHB1, PLEKHH1, PLLP, PLOD2, PMFBP1, PMP22,
PNPO, POLDIP2, POLG2, PPFIA4, PPFIBP2, PPHLN1, PPL, PPM1J, PPP1R13B, PPP1R1A, PPP1R2P4, PPP2R2B, PPP2R3A, PPP2R5A, PPP3CB, PRCP, PRDX1, PRKAA2, PRKAR1A, PRKCH, PRKCQ, PRPF38A, PRPSAP2, PRSS8, PRTG,
PRUNE1, PSEN1, PSMA5, PSMA6, PSMB3, PSMB6, PSMD11, PSMD12, PSMD3, PSMD9, PTPN6, PTPRD, PTPRE, PTRH2, PYCR2, PYGL, PYM1, QKI, QPRT, QTMAN, RAB11FIP3, RAB11FIP4, RAB18, RAB20, RAB25,
RAB29, RAB38, RAB3B, RAB3IL1, RAB3IP, RABEP1, RABIF, RAC1, RANBP10, RANGRF, RAP1GAP, RAPGEFL1, RASL12, RASSF1, RBM34, RBM8A, RBMS3, RBPMS2, RCAN3, RCOR3, RDH11, REM2, RERE, RGMA, RGS10,
RHBDL1, RHOD, RHOF, RND2, RNF10, RO60, RPL19, RPL3, RPRML, RPS14, RPS6KA3, RPS6KC1, RRAS2, RSU1, RTN1, RUNX3, S100A16, S100PBP, SAMD8, SASS6, SAT2, SCARA3, SCD, SCMH1, SCN4A,
SCPEP1, SDHB, SECISBP2L, SEMA4G, SERGEF, SERPINB8, SETDB2, SEZ6, SGSM2, SH3KBP1, SHISA2, SHTN1, SIN3A, SIRPA, SIRT4, SLC12A6, SLC13A5, SLC16A13, SLC22A15, SLC25A35, SLC25A44, SLC27A2, SLC29A2, SLC2A14, SLC35A3,
SLC37A4, SLC39A11, SLC44A1, SLC4A8, SLC5A12, SLC6A13, SLC71A1, SLC7A5, SLC8A3, SLFN5, SMAP2, SMARCD2, SMARCE1, SMC4, SMG6, SMUG1, SNAP25, SNAP47, SNAPC5, SNTB2, SNX11, SORBS1, SOX15, SP110, SPA17,
SPATA2L, SPATA6, SPTBN1, SRGAP2, SRR, SSH2, ST7, STARD3, STAT2, STAT3, STAT5B, STIL, STK24, STK33, STOM, STRN3, STX4, STX8, STXBP3, SV2B, SYNJ2BP, SYTL1, TACO1, TAGLN, TAX1BP1,
TBK1, TBX20, TBX3, TCEA3, TCF12, TDRKH, TES, TESC, TESK2, TFAP2A, TFPI, THUMPD1, TIMM22, TIMM8A, TIPRL, TLCD1, TLK2, TM7SF2, TMEM11, TMEM116, TMEM123, TMEM126B, TMEM132E, TMEM135, TMEM170A,
TMEM220, TMEM63A, TMEM92, TMEM97, TMTC3, TNFAIP2, TNFRSF10B, TNFRSF13B, TNFRSF19, TOB1, TOMM20, TOMM40L, TP53BP1, TP53BP2, TPM1, TPM2, TPRG1L, TRAPPC1, TRAPPC3, TRIM5, TRIOBP, TRIP4, TRIT1, TSC22D3, TSKU,
TSPAN18, TTC19, TTLL5, TUBG2, TYW3, UACA, UBB, UBE2E3, UBN1, UBQLN4, UBR7, UGGT1, UGP2, UGT2B7, UNC93B3, UROD, USP54, USP6, UTP18, UTP6, VANGL1, VAT1, VDAC2, VENTX, VMA12,
VMP1, VPS33B, VPS53, VWF, WBP4, WDR33, WNT2B, WNT3, WRAP53, XKR8, YIPF1, YPEL2, ZBTB4, ZBTB40, ZDHHC5, ZFAND6, ZFYVE26, ZIC2, ZMPSTE24, ZMYND8, ZNF18, ZNF232, ZNF331, ZNF384, ZNF438,
ZNF609, ZNF644, ZNF668, ZNF830, ZNF839, ZZEF1

Experiment (factor, PMID, method, cell type, species): EOMES 21245162 CHIPSEQ HESC HUMAN
